# TRERNA1 (translation regulatory long non-coding RNA 1)

Organism: Homo sapiens
Source: LncTarD

Positively regulated targets (2):
- NRAS (NRAS proto-oncogene, GTPase): Hepatocellular carcinoma, ceRNA(miR-22-3p), cancer progression(+);chemoresistance(+);cell proliferation(+); PMID 33839325
- SNAI1 (snail family transcriptional repressor 1): Gastric cancer, as enhancer, cell metastasis(+);epithelial to mesenchymal transition(+); PMID 28918030

Negatively regulated targets (1):
- CDH1 (cadherin 1): Gastric cancer, histone modification, cell metastasis(+);epithelial to mesenchymal transition(+); Hepatocellular carcinoma, DNA methylation, cell metastasis(+);cell invasion(+); PMID 28918030, 31012192

Targets, other relation (1):
- EZH2 (enhancer of zeste 2 polycomb repressive complex 2 subunit): Gastric cancer, interact with protein, cell metastasis(+);epithelial to mesenchymal transition(+); PMID 28918030
